oxidoreductase activity, acting on single donors with incorporation of molecular oxygen
Gallus gallus, Gene Ontology annotations

Catalysis of an oxidation-reduction (redox) reaction in which hydrogen or electrons are transferred from one donor, and molecular oxygen is incorporated into a donor.

Identifier: GO:0016701
Parent terms: is a oxidoreductase activity
Child terms with annotated genes: oxidoreductase activity, acting on single donors with incorporation of molecular oxygen, incorporation of two atoms of oxygen (16); inositol oxygenase activity (1)
Aspect: molecular function
Evidence codes: IEA electronic annotation

Genes annotated directly (2):
- HPD (4-hydroxyphenylpyruvate dioxygenase): enables, IEA
- HPDL (4-hydroxyphenylpyruvate dioxygenase-like): enables, IEA

Further genes annotated to more specific terms (15):
- ADI1 (acireductone dioxygenase 1)
- ADO (2-aminoethanethiol dioxygenase)
- ALOX15B (arachidonate 15-lipoxygenase, type B)
- ALOX5 (arachidonate 5-lipoxygenase)
- BCO1 (beta-carotene oxygenase 1)
- BCO2 (beta-carotene oxygenase 2)
- CDO1 (cysteine dioxygenase type 1)
- HAAO (3-hydroxyanthranilate 3,4-dioxygenase)
- HGD (homogentisate 1,2-dioxygenase)
- IDO2 (indoleamine 2,3-dioxygenase 2)
- MIOX (myo-inositol oxygenase)
- PTGS1 (prostaglandin-endoperoxide synthase 1 (prostaglandin G/H synthase and cyclooxygenase))
- PTGS2 (prostaglandin-endoperoxide synthase 2)
- RPE65 (RPE65, retinoid isomerohydrolase)
- TDO2 (tryptophan 2,3-dioxygenase)
